Organism: Homo sapiens
Source: LncTarD

Negatively regulated targets (1):
- TPTEP1 (TPTE pseudogene 1): Hepatocellular carcinoma, cancer progression(+); PMID 32123532

Regulator (lncRNA or gene): GNAS (GNAS complex locus)
